Organism: Homo sapiens
Source: MSigDB 2026.2.Hs, Human Phenotype Ontology

Members (6):
- UPF3B (UPF3B regulator of nonsense mediated mRNA decay)
- SMS (spermine synthase)
- SLC2A10 (solute carrier family 2 member 10)
- POR (cytochrome p450 oxidoreductase)
- UBE3B (ubiquitin protein ligase E3B)
- TBCB (tubulin folding cofactor B)

Gene set: HP_LONG_PALM
Long palm. For children from birth to 16 years of age the length of the palm is more than the 97th centile; or, the length of the palm appears relatively long compared to the finger length or the limb length. [PMID:19125433]
Exact source: HP:0011302
